Organism: Danio rerio
Source: Alliance of Genome Resources disease annotations
Evidence codes: IEA electronic annotation

Associated genes (1):
- rubcn (rubicon autophagy regulator): implicated via orthology, IEA based on RUBCN (Hsa)

Disease: autosomal recessive spinocerebellar ataxia 15
An autosomal recessive cerebellar ataxia that has material basis in homozygous mutation in the RUBCN gene on chromosome 3q29.
Identifier: DOID:0080057
Synonyms: Salih ataxia; SCAR15
Parent terms: is a autosomal recessive cerebellar ataxia
